GO term: 3'-UTR-mediated mRNA destabilization
Species: Xenopus tropicalis
Database: Gene Ontology annotations
Description: An mRNA destabilization process in which one or more RNA-binding proteins associate with the 3'-untranslated region (UTR) of an mRNA.
Identifier: GO:0061158
Parent terms: is a mRNA destabilization
Aspect: biological process
Evidence codes: IBA biological aspect of ancestor; IEA electronic annotation; ISS sequence or structural similarity

Genes annotated directly (3):
- cpeb3 (cytoplasmic polyadenylation element binding protein 3): acts upstream of or within, ISS
- rbm24 (RNA binding motif protein 24): acts upstream of or within, ISS
- zfp36l2 (ZFP36 ring finger protein-like 2): acts upstream of or within, ISS

Genes annotated directly: acts upstream of or within, IEA (5):
XB5726464, zfp36, zfp36l1, zfp36l2l, zfp36l2l.2

Genes annotated directly: involved in, IBA (5):
- khnyn (KH and NYN domain containing)
- plekhn1 (pleckstrin homology domain containing N1)
- zc3h12a (zinc finger CCCH-type containing 12A)
- zc3h12b (zinc finger CCCH-type containing 12B)
- zc3h12c (zinc finger CCCH-type containing 12C)
